Factor: ZNF692 (zinc finger protein 692) (part 2 of 2)
Species: Homo sapiens
Database: GTRD 20.06
Method: at least one ChIP-seq meta-cluster of the factor in the promoter, -1000 to +100 bp from the transcription start site

Bound genes, continued:
KAT6B, KAT7, KATNBL1, KATNIP, KAZALD1, KBTBD8, KC6, KCNA1, KCNB1, KCNC1, KCND1, KCNIP1, KCNIP2, KCNK1, KCNK5, KCP, KCTD11, KCTD13, KCTD15, KCTD17, KCTD19, KCTD21, KDELR2, KDM1A, KDM1B,
KDM3A, KDM3B, KDM4B, KDM4C, KDM5B, KHDC1, KHDC1-AS1, KIAA0319L, KIAA0513, KIAA1143, KIAA1586, KIAA1671, KIAA1958, KICS2, KIF15, KIF16B, KIF18B, KIF1B, KIF1C, KIF2A, KLC4, KLF16, KLF4, KLF7, KLHDC10,
KLHDC8B, KLHDC9, KLHL13, KLHL14, KLHL17, KLHL24, KLLN, KMT2B, KMT2C, KNOP1, KPNA3, KPNA4, KPNB1, KPNB1-DT, KRABD3, KRABD5, KREMEN2, KRT15, KRT17, KRT18, KRT7, KRT7-AS, KRT8, KYAT3, L3HYPDH,
L3MBTL4, LACTB, LACTB2, LAMP1, LAMTOR2, LAMTOR5, LAMTOR5-AS1, LARGE2, LARP1, LARP4B, LARP4B-DT, LBX2, LDLR, LEMD2, LEPR, LEPROT, LGALS1, LGI4, LGMN, LHX2, LHX3, LHX9, LIG1, LIG4, LIMA1,
LIN7B, LINC00574, LINC00620, LINC00680, LINC00863, LINC00910, LINC00933, LINC00937, LINC01116, LINC01227, LINC01275, LINC01356, LINC01511, LINC01558, LINC01750, LINC02056, LINC02166, LINC02172, LINC02202, LINC02321, LINC02356, LINC02361, LINC02532, LINC02541, LINC02572,
LINC02593, LINC02608, LINC02739, LINC02831, LINC02893, LIX1L-AS1, LMBR1, LMBR1L, LMCD1, LMF1, LMF2, LMNA, LMNB1, LMNB1-DT, LMO2, LMO4, LMO7, LMO7-AS1, LMOD1, LMTK2, LOC100419928, LOC101927143, LOC101927993, LOC101928525, LOC101929073,
LOC105370047, LOC105370532, LOC105370792, LOC105371240, LOC105372430, LOC105376060, LOC105376892, LOC107984948, LOC107985532, LOC107986277, LOC122526780, LOC124900256, LOC124900275, LOC124901355, LOC124901405, LOC124901525, LOC124901582, LOC124902108, LOC124903629, LOC124904411, LOC124904917, LOC124905119, LOC127814295, LOC729732, LRCH3,
LRCH4, LRFN3, LRIG1, LRP3, LRP4-AS1, LRP6, LRRC36, LRRC37A3, LRRC37A5P, LRRC37B, LRRC42, LRRC49, LRRC4B, LRRC59, LRRC8D, LRRC8E, LRRFIP2, LRRIQ3, LRRTM4, LSG1, LSM1, LSM5, LTBP3, LTBP4, LTN1,
LUC7L, LUC7L3, LURAP1, LYPLAL1, LYPLAL1-DT, LZTR1, LZTS3, MACF1, MACIR, MACROD1, MADD, MAEA, MAFB, MAFG, MAGI1, MAGI2, MAGI2-AS3, MAIP1, MALT1, MALT1-AS1, MANEAL, MANSC1, MAP1LC3B, MAP1S, MAP2K2,
MAP2K3, MAP2K4P1, MAP3K11, MAP3K12, MAP3K13, MAP3K15, MAP3K21, MAPK1, MAPK3, MAPKAPK2, MAPKAPK3, MARCHF4, MARCHF8, MARF1, MARK4, MAST1, MAST3, MAST4, MAT2A, MAT2B, MATCAP1, MAVS, MBOAT7, MBTPS2, MC5R,
MCC, MCEE, MCFD2, MCM5, MCM8, MCOLN1, MCOLN3, MCRIP2, MCUB, MDH1B, MDM2, MDP1, ME2, MEA1, MEAK7, MECR, MED12L, MED13, MED23, MED29, MED30, MED31, MED9, MEF2C, MEF2D,
MEGF10, MEGF6, MEIS1, MEN1, METAP1, METRN, METTL15, METTL26, METTL2B, METTL8, METTL9, MFAP2, MFAP3, MFAP4, MFSD12, MGAT1, MGAT4B, MGMT, MGRN1, MHENCR, MICAL1, MICAL2, MICAL3, MICOS13, MICU2,
MICU3, MIDEAS, MIDN, MIEN1, MIGA2, MILIP, MIOS, MIR1258, MIR1273C, MIR1302-3, MIR1538, MIR194-1, MIR22HG, MIR301B, MIR3158-2, MIR3190, MIR34AHG, MIR3613, MIR3659HG, MIR4435-2HG, MIR4482, MIR4500HG, MIR4648, MIR4669, MIR4710,
MIR583, MIR6165, MIR6853, MIR762HG, MIS12, MKLN1, MKLN1-AS, MKRN1, MLEC, MLLT10, MLPH, MLST8, MLXIP, MME, MMP11, MMP16, MNAT1, MNT, MOB3A, MORF4L1, MORN4, MPHOSPH10, MPI, MPLKIP, MPND,
MPP2, MPPE1, MPZL1, MRM3, MRPL1, MRPL13, MRPL14, MRPL2, MRPL21, MRPL28, MRPL3, MRPL33, MRPL36, MRPL39, MRPL4, MRPL44, MRPL49, MRPL54, MRPS18C, MRPS2, MRPS23, MRPS31P5, MRRF, MRTFA, MRTO4,
MSANTD2, MSANTD2-AS1, MSL1, MSL2, MT1F, MTA1, MTBP, MTCL3, MTCP1, MTERF4, MTFR1L, MTG1, MTG2, MTHFD1L, MTIF2, MTMR3, MTMR9, MTUS1, MVD, MVK, MXD1, MXD4, MXI1, MYCL, MYD88,
MYH10, MYL12-AS1, MYL12B, MYL6B, MYO1C, MYO3A, MYO3B-AS1, MYO9A, MYOCD, MYRF-AS1, MZF1, NAA30, NAAA, NABP2, NADK, NAE1, NAGA, NAGK, NAGPA, NANOS1, NAP1L4, NAPA, NAPG, NAPSA, NAT9,
NATD1, NAV2, NAV2-AS4, NBEAL2, NBPF11, NBPF12, NBPF25P, NCAM1, NCAM1-AS2, NCAPH2, NCKAP5L, NCKIPSD, NCOA3, NCOA5, NCOA7, NCOR2, NCSTN, NDE1, NDOR1, NDRG2, NDUFA13, NDUFAF1, NDUFB3, NDUFB6, NDUFC1,
NDUFC2, NDUFC2-KCTD14, NDUFS3, NDUFS8, NDUFV2, NECAP2, NECTIN1, NECTIN2, NECTIN3, NEIL1, NEK7, NELFA, NEO1, NEU1, NEU3, NEXN, NFAT5, NFE2L1, NFE2L2, NFIA, NFIB, NFKB1, NFKBIA, NFKBIL1, NHLRC4,
NIBAN2, NID1, NIN, NIPBL, NKAPD1, NKX3-2, NLE1, NMD3, NME1, NME1-NME2, NMT1, NMT2, NOC2L, NOC4L, NOL12, NOL3, NOL4L, NOL7, NOLC1, NOSIP, NOTCH2NLA, NOVA1, NOXA1, NPAS3, NPRL3,
NPTX1, NR1H3, NR2C2, NR2F1, NR2F6, NR3C2, NR4A1, NRBF2, NRBP1, NREP, NRN1, NRP2, NRXN2, NSD2, NSD3, NSFL1C, NSMCE2, NTMT1, NTN4, NTRK3, NUB1, NUBP2, NUCKS1, NUCLEOLIN, NUDC,
NUDT19, NUF2, NUFIP2, NUMA1, NUP133, NUP153, NUP155, NUP188, NUSAP1, NUTF2, NUTM2A-AS1, NXN, NXPH1, OBSCN-AS1, OBSL1, ODAD1, ODC1, ODF2, OFD1, OGDH, OGT, OIP5, OLA1, OLFM1, OLIG1,
ONECUT1, ORC3, ORMDL1, OSGIN1, OSM, OSMR, OTUB1, OTUB2, OTULIN, OTULIN-DT, OTULINL, OVOS2P, OXCT1, OXGR1, P2RX7, P2RY2, P3H3, PABPC1L, PAF1, PAFAH1B1, PAFAH2, PAK1, PAK1IP1, PALLD, PALM,
PALM2, PALM2AKAP2, PAN3, PAPOLA, PARD3B, PARK7, PARL, PARN, PARP2, PARP6, PATZ1, PAWRP1, PAX2, PAX6, PBRM1, PBX1, PBX1-AS1, PBX2, PBX3, PCBP1-AS1, PCBP2, PCBP3, PCBP4, PCDH1, PCDH7,
PCDHAC2, PCDHGA11, PCGF5, PCLAF, PCMTD2, PCNT, PCNX2, PCNX3, PCSK4, PDCD2L, PDCD6IP, PDE2A, PDE2A-AS1, PDE4A, PDE4C, PDE6D, PDE7A, PDE8A, PDE8B, PDF, PDGFB, PDIK1L, PDK1, PDLIM7, PDP2,
PDS5A, PDXDC1, PDXDC2P, PDXDC2P-NPIPB14P, PDZD7, PEMT, PEPD, PER1, PET117, PEX11A, PEX3, PEX5, PFDN4, PFKFB4, PFKL, PGAM5, PGBD5, PGK1, PHB1, PHETA1, PHF20, PHF3, PHIP, PHLDB1, PHLDB2,
PHPT1, PHRF1, PHYHD1, PHYHIP, PI4KA, PIAS1, PIAS4, PIERCE1, PIERCE2, PIEZO1, PIGQ, PIH1D2, PIK3IP1, PIK3R3, PIK3R4, PINX1, PIP4K2B, PIP5K1B, PIR, PISD, PITPNA, PITPNC1, PKNOX1, PKNOX2, PLA2G4C,
PLBD2, PLCB4, PLCD3, PLD3, PLD6, PLEC, PLEKHG1, PLEKHG2, PLEKHG3, PLEKHG4, PLEKHG5, PLEKHG7, PLEKHM1, PLK1, PLK3, PLOD1, PLS3, PLXNB2, PMPCB, PMS1, PNCK, PNKP, PNP, PNPLA6, PNRC1,
PNRC2, POC1A, POC1B-GALNT4, POC5, POFUT2, POGK, POGLUT1, POGLUT3, POLD1, POLD2, POLDIP2, POLE4, POLR1A, POLR1G, POLR2C, POLR2J3-UPK3BL2, POLR3E, POLR3F, POLR3K, POMGNT1, POMP, POMT2, POP4, POR, POU2F1,
POU3F1, PPAN, PPAN-P2RY11, PPARG, PPCDC, PPFIA2, PPFIA3, PPFIA4, PPHLN1, PPIP5K2, PPM1D, PPM1H, PPM1N, PPP1R13L, PPP1R14A, PPP1R14C, PPP1R15B, PPP1R16A, PPP1R21, PPP1R3B, PPP1R42, PPP2R1B, PPP2R3B, PPP2R5B, PPP2R5C,
PPP2R5E, PPP3CA, PPP3CB, PPP3CB-AS1, PPP3CC, PPP4R2, PPP4R3B, PPP4R3B-DT, PPP5D1P, PPT1, PQBP1, PRDM10, PRDM11, PRDM16, PRDM16-DT, PRDX2, PRELID3A, PREX2, PRICKLE1, PRKACB, PRKAG2, PRKCD, PRKCE, PRKCI, PRKCZ,
PRKCZ-DT, PRKD2, PRKRIP1, PRMT3, PRMT5, PROX1, PROX1-AS1, PRPF6, PRPSAP1, PRPSAP2, PRR7, PRRC2A, PRRC2B, PRRG2, PRRT3-AS1, PRSS23, PSAPL1, PSEN2, PSG4, PSMB4, PSMC2, PSMC3, PSMC4, PSMD13, PSMD6,
PSME3IP1, PSME4, PSMF1, PSMG2, PSPH, PSTK, PTBP1, PTCD3, PTCH2, PTEN, PTGER4, PTGFRN, PTK2, PTK2B, PTK7, PTMA, PTOV1, PTOV1-AS1, PTP4A2, PTPMT1, PTPN1, PTPN12, PTPN21, PTPRD, PTPRD-DT,
PTPRS, PTPRZ1, PTTG1IP, PURB, PURG, PUSL1, PVALB, PVT1, PWWP3A, PXK, PXN, PXN-AS1, QPCTL, QRICH1, QTRT1, R3HCC1, R3HDM2, R3HDM2-DT, RAB11FIP1, RAB11FIP3, RAB13, RAB26, RAB2B, RAB31, RAB37,
RAB3IL1, RAB4A, RAB4A-AS1, RAB5A, RAB5IF, RAB7A, RAB8A, RABEP2, RABGAP1L, RABGGTA, RAC1, RAC3, RAD23B, RAD50, RAD51AP1, RAD51B, RAD9B, RANBP1, RAP1GAP, RARA, RARS1, RARS2, RASGEF1B, RASSF2, RASSF8,
RASSF8-AS1, RAVER2, RBAK, RBAK-RBAKDN, RBBP5, RBBP7, RBCK1, RBFOX2, RBM15, RBM15B, RBM17, RBM18, RBM22, RBM27, RBM27-POU4F3, RBM28, RBM39, RBM42, RBM8A, RBMXL1, RBP7, RBPMS, RBPMS-AS1, RCAN1, RCN1,
RDH10-AS1, REEP3, REEP4, REEP6, REPS1, RERE, RESF1, REST, REXO1, REXO4, RFC1, RFTN1, RFX1, RFXANK, RGS3, RGS5, RGS7, RHBDD1, RHBDF1, RHOA, RHOBTB3, RHOJ, RHOQ, RIF1, RILP,
RIMOC1, RINT1, RIT1, RMC1, RMND5B, RN7SKP175, RN7SL1, RN7SL371P, RN7SL521P, RNA5SP137, RNA5SP283, RNASEH2A, RNASEH2C, RNF128, RNF130, RNF14, RNF145, RNF150, RNF32, RNF32-DT, RNF40, RNF6, RNU1-6P, RNU2-17P, RNU6-1228P,
RNU7-27P, RNVU1-22, RNVU1-28, RNY3, ROBO1, ROR1, RPA2, RPAP2, RPAP3, RPH3AL, RPL10, RPL10A, RPL15, RPL18, RPL21P122, RPL23A, RPL23AP5, RPL23AP77, RPL23AP79, RPL29, RPL3, RPL31, RPL34, RPL34-DT, RPL36,
RPL37, RPL38, RPLP0, RPP14, RPPH1, RPRD1A, RPS20, RPS26, RPS29, RPS4X, RPS7, RPSAP31, RPTOR, RPUSD1, RPUSD4, RRAS, RRM2B, RRP1, RRP15, RSL24D1, RSPH14, RSPH4A, RSRP1, RSU1, RTEL1,
RTKN, RTN2, RUFY2, RUSC1, RUVBL1, RWDD3, RWDD3-DT, RWDD4, RYR2, S100A2, SACK1C, SACM1L, SAMD11, SAMD4B, SAR1B, SATB2, SAXO5, SAYSD1, SBDS, SBDSP1, SCAMP2, SCAMP4, SCAMP5, SCAP, SCARB1,
SCARNA16, SCARNA17, SCARNA2, SCMH1-DT, SCN8A, SCNN1A, SCRIB, SCRN1, SCRN3, SCUBE2, SDC1, SDF2, SEC13, SEC14L1, SEC24D, SEC31A, SEH1L, SELENOH, SELENOM, SELENOW, SEM1, SEMA3A, SEMA5B, SEMA6A, SEMA6C,
SEMA7A, SENP3, SENP8, SEPHS1, SEPTIN1, SEPTIN10, SEPTIN8, SERF2, SERINC4, SERP1, SERPINB6, SERPINE1, SERPINE2, SERTAD4, SERTM1, SESN3, SETD1A, SETD5, SETD9, SETDB1, SF3A1, SF3A2, SF3A3, SF3B2, SFN,
SFSWAP, SFTPC, SFXN5, SGMS1, SGPP1, SGTA, SH2B3, SH3BGRL3, SH3BP1, SH3BP2, SH3GL1, SH3GL2, SH3RF1, SH3RF2, SHB, SHKBP1, SHLD2, SIAH1, SIDT2, SIGIRR, SIK3, SIM1, SIN3A, SIRAL1, SIRAL2,
SIRT1, SIRT4, SIRT6, SKIC8, SKOR2, SLC11A2, SLC12A4, SLC19A2, SLC1A2-AS2, SLC1A3, SLC1A5, SLC23A2, SLC24A1, SLC25A1, SLC25A10, SLC25A23, SLC25A28, SLC25A37, SLC25A45, SLC27A6, SLC29A1, SLC2A4, SLC2A8, SLC33A1, SLC36A1,
SLC38A4-AS1, SLC39A11, SLC39A3, SLC39A7, SLC3A2, SLC44A1, SLC46A1, SLC49A3, SLC4A11, SLC4A1AP, SLC6A1, SLC6A12, SLC6A15, SLC6A8, SLC7A1, SLC7A5, SLC7A6, SLC7A7, SLC8A2, SLC9A1, SLC9A6, SLC9A7, SLC9A9, SLC9D1, SLCO4A1,
SLFN11, SLFN5, SLFNL1, SLIT3, SMAD1, SMAD2, SMAP2, SMARCA4, SMARCC2, SMARCD2, SMCO4, SMG8, SMG9, SMIM1, SMIM13, SMIM22, SMIM45, SMIM47, SMOX, SMS, SMTNL2, SNAI3-AS1, SNAP29, SNAP47, SNAPIN,
SNED1, SNHG1, SNHG10, SNHG11, SNHG17, SNHG20, SNHG29, SNHG31, SNHG7, SNORA80D, SNORD25, SNORD26, SNORD42B, SNORD54, SNPH, SNRNP25, SNRNP70, SNRPD1, SNRPD2, SNRPD3, SNU13, SNUPN, SNX11, SNX13, SNX15,
SNX17, SOCS2, SOD2, SOS2, SOWAHC, SOX13, SOX5, SOX8, SP3, SPAG16, SPAG4, SPAG7, SPAG8, SPAG9, SPATA20, SPC24, SPHK2, SPIRE1, SPOCD1, SPOCK2, SPPL3, SPRED2, SPRTN, SPRY1, SPRYD4,
SPSB3, SPTBN4, SPTBN5, SRD5A3, SREBF1, SREBF2, SREK1, SREK1IP1, SRPK3, SRRM1, SRSF1, SRSF11, SS18, SSBP4, SSU72, SSU72-AS1, ST20, ST20-MTHFS, ST6GALNAC2, ST7-OT4, STAP2, STARD10, STARD3, STAT3, STAT5A,
STAU2, STEAP1, STK10, STK25, STK26, STK32B, STK35, STKLD1, STMN3, STOML1, STON2, STRN3, STUB1, STUB1-DT, STUM, STX11, STX16, STX16-NPEPL1, STX18, STX18-AS1, STX3, STX4, STX5-DT, STXBP1, STXBP5L,
SUGCT, SUN2, SUPT5H, SUPT6H, SUPT7L, SURF4, SUV39H2, SUZ12, SVIL, SVIP, SYCE2, SYMPK, SYN1, SYNC, SYNCRIP, SYNDIG1, SYNGR2, SYNGR4, SYNJ2, SYNM, SYNPO, SYNPO2, SYNRG, SYS1, SYS1-DBNDD2,
SYT14, SYT8, SYTL1, SYTL2, SYTL3, SYVN1, SZRD1, TAB1, TAF11, TAF12, TAF1A, TAF1A-AS1, TAF5L, TAF8, TAFA2, TAFAZZIN, TAMALIN, TAOK1, TARBP1, TARS1, TARS2, TASOR, TBC1D14, TBC1D15, TBC1D19,
TBC1D22A, TBC1D4, TBC1D5, TBCD, TBKBP1, TBL2, TBL3, TBPL1, TBX18, TBX20, TCEAL9, TCF12, TCF4, TCFL5, TCP11L2, TCTA, TCTN1, TDP1, TDRD3, TEDC2, TEDC2-AS1, TEFM, TEKT3, TENM3, TENT4A,
TEX2, TFAP2A, TFAP4, TFRC, TG, TGFB1I1, TGFB3, TGFBI, TGFBR3, TGFBR3L, TGILR, TGM2, THAP1, THAP10, THAP4, THAP9, THAP9-AS1, THBS4, THEM5, THTPA, THUMPD1, THUMPD3-AS1, TIAL1, TIGD1, TIMM17B,
TIMM8A, TIPE1, TIPRL, TJP3, TK2, TLCD3B, TLE2, TLE5, TLK1, TLN1, TM2D1, TM7SF2, TMBIM6, TMCC2, TMCO4, TMED1, TMEM101, TMEM128, TMEM131, TMEM143, TMEM145, TMEM147, TMEM147-AS1, TMEM18, TMEM184B,
TMEM186, TMEM187, TMEM203, TMEM230, TMEM248, TMEM255A, TMEM259, TMEM263, TMEM263-DT, TMEM268, TMEM39A, TMEM39B, TMEM51, TMEM51-AS1, TMEM63A, TMEM63B, TMEM69, TMEM87A, TMLHE, TMPRSS3, TMX2, TMX2-CTNND1, TNFRSF11A, TNFRSF21, TNFRSF25,
TNFRSF8, TNIP1, TNK2, TNKS2-DT, TNNT1, TNNT2, TNPO1, TNPO2, TNRC6A, TNRC6B, TNRC6C, TNS1, TOMM22, TONSL, TOP1, TOP3B, TOP6BL, TOR3A, TOX4, TP53I13, TPD52L1, TPRKB, TPRN, TRABD, TRABD2B,
TRAF4, TRAJ7, TRAM2, TRAM2-AS1, TRAPPC11, TRAPPC2, TRAV12-2, TRDMT1, TRIB1, TRIB3, TRIM13, TRIM2, TRIM35, TRIM37, TRIM44, TRIM7, TRIOBP, TRIP10, TRIP12, TRIP4, TRMT2A, TRMT6, TRNP1, TRPM3, TRRAP,
TRUB1, TRUB2, TSC2, TSC22D4, TSEN34, TSHZ2, TSKU, TSKU-AS1, TSLIG3B, TSPAN2, TSPAN31, TSPAN9, TSPEAR-AS1, TSPO, TSR2, TSSK6, TTC23, TTC28, TTC28-AS1, TTC32, TTC4, TTC5, TTC7A, TTI2, TTLL12,
TTLL9, TTPAL, TUBA1A, TUBA1C, TUBB3, TUBB4B, TUBGCP2, TUBGCP4, TVP23B, TWF2, TWF2-DT, TXLNA, TXLNB, TXN2, TXNDC11, TXNDC17, TXNDC5, TXNL4A, TXNRD1, TYSND1, TYW1, TYW1B, TYW3, TYW5, U47924.2,
U62317.1, UBA1, UBA52, UBALD2, UBE2A, UBE2E1, UBE2F, UBE2F-SCLY, UBE2G1, UBE2H, UBE2I, UBE2L6, UBE2Q2, UBE2Q2P1, UBE2Q2P11, UBE2Q2P12, UBE2Q2P13, UBE3C, UBE4B, UBL7, UBL7-DT, UBN1, UBQLN1-AS1, UBQLN4, UBTF,
UCN, UFC1, UHRF1, ULK3, UNC119, UNG, UNKL, UPF3B, UPP2, UPRT, UQCC4, UQCRB, UQCRQ, URB2, USF3, USP11, USP15, USP2, USP2-AS1, USP20, USP22, USP30, USP31, USP35, USP36,
USP54, UTP23, UTP3, UTP4, UVSSA, VAMP1, VANGL1, VAPA, VARS2, VASP, VAT1, VAT1L, VAX2, VCP, VDAC2, VEZT, VGLL2, VILL, VLDLR-AS1, VMA12, VMP1, VPS13B, VPS13B-DT, VPS16, VPS29,
VPS37A, VPS50, VPS51, VPS9D1, VRK2, VRK3, VSIG10, VTRNA1-1, VTRNA1-2, VTRNA1-3, VWA2, VWA7, WASH3P, WASHC2C, WASHC2FP, WASHC5, WBP4, WDCP, WDR1, WDR11, WDR11-DT, WDR13, WDR18, WDR20, WDR25,
WDR26, WDR31, WDR36, WDR89, WDR93, WDSUB1, WDTC1, WHAMM, WIF1, WIPF2, WNT2B, WNT5A, WRN, WTAP, WWOX, XIST, XKR6, XKR9, XPC, XPO6, XPO7, XRCC6, XTBD1, XXYLT1, YBX3,
YDJC, YPEL3, YPEL4, YPEL5, YTHDF1, YWHAE, YWHAH-AS1, YWHAZ, Y_RNA, Z82244.2, Z99572.1, Z99943.1, ZBED11, ZBTB22, ZBTB40, ZBTB44, ZBTB44-DT, ZBTB7C, ZBTB8A, ZC2HC1C, ZC3H12A, ZC3H14, ZC3H18, ZC3H3, ZC3H6,
ZC3HC1, ZCCHC2, ZCCHC24, ZCCHC4, ZCCHC7, ZCRB1, ZDBF2, ZDHHC1, ZDHHC16, ZDHHC21, ZFHX2, ZFP36, ZFP69, ZFP92, ZFPL1, ZFPM1, ZFTA, ZFX, ZFX-AS1, ZGPAT, ZIC2, ZMIZ1-AS1, ZNF10, ZNF169, ZNF212,
ZNF213-AS1, ZNF217, ZNF221, ZNF225, ZNF225-AS1, ZNF227, ZNF230, ZNF230-DT, ZNF233, ZNF248, ZNF267, ZNF271P, ZNF276, ZNF280D, ZNF292, ZNF30, ZNF335, ZNF345, ZNF350, ZNF354A, ZNF384, ZNF385B, ZNF394, ZNF395, ZNF397,
ZNF398, ZNF410, ZNF416, ZNF417, ZNF420, ZNF425, ZNF426, ZNF426-DT, ZNF433-AS1, ZNF44, ZNF442, ZNF444, ZNF45, ZNF473, ZNF48, ZNF493, ZNF506, ZNF511, ZNF511-PRAP1, ZNF521, ZNF524, ZNF526, ZNF527, ZNF549, ZNF554,
ZNF555, ZNF562, ZNF563, ZNF564, ZNF567, ZNF579, ZNF580, ZNF581, ZNF585A, ZNF589, ZNF596, ZNF606, ZNF606-AS1, ZNF609, ZNF622, ZNF623, ZNF625, ZNF629, ZNF639, ZNF646, ZNF654, ZNF668, ZNF674, ZNF674-AS1, ZNF687,
ZNF691, ZNF691-DT, ZNF692, ZNF692-DT, ZNF7, ZNF70, ZNF703, ZNF704, ZNF710, ZNF714, ZNF747, ZNF747-DT, ZNF749, ZNF77, ZNF773, ZNF775, ZNF780A, ZNF790, ZNF790-AS1, ZNF800, ZNF821, ZNF827, ZNF839, ZNF865, ZNRF2,
ZSCAN16-AS1, ZSCAN29, ZSCAN30, ZSCAN5A, ZSCAN5A-AS1, ZSWIM3, ZSWIM8, ZSWIM9
